Organism: Homo sapiens
Source: ChEA3 tissue library, endocrine glands
Content: genes co-expressed with the factor in samples of this tissue

Co-expressed genes (300):
PURB, VEZF1, RAD23B, LARP1B, ZNF146, RPS6KA3, ZBTB6, RBM27, TPBG, TTI1, MMGT1, NOTCH2, KCNK1, PTAR1, PTBP3, CELF1, IL13RA1, FOXJ3, RBM12, FMR1, PWWP2A, EIF4H, TIPARP, MAPK6P3, RPRD1B,
NR3C1, LAMP2, FNDC3B, SYNJ1, MAPK6, ZNF800, BTBD1, SLK, FEM1C, ZNF473, TRPC4, TOR1B, MTPN, UBA6, SEC24A, HIVEP2, NUFIP2, ZBTB26, ATP2B1, NIPA1, ETF1, RLIM, CPD, GNA13, REST,
IPO7, RCOR1, LIN54, RNF175, CDK14, NUP98, GNG12, MET, UHRF2, SLC9A6, RBBP8, STT3B, ARL13B, GPBP1L1, CHD1, EEF2, LMAN1, BAZ1B, CCNT1, ARHGAP5, TXLNA, QSOX1, ZNF398, ZNF805, ZBTB11,
ZSWIM6, SLC35A2, MAGEA3, MAD2L2, ZNF155, UBE2E1, IQGAP1, SLC39A14, OSBPL8, MEX3C, DYRK3, CLTC, CHD8, HAPLN1, AHR, HIF1A, PSEN1, CRYZP1, USP12, ELL2, POLR3D, SGPP1, SPIRE1, MFAP3, RP11-156P1.2,
UBE4A, ARCN1, USP1, TWSG1, SPAG9, PAICSP1, SLC35F2, SOCS6, CLDND1, SEC24D, ERBIN, MMP16, ATP11B, JADE3, PLEKHA8, DDX20, ZNF184, GOLPH3, RALGAPA1P1, MARCHF7, SP1, RYK, KDELR2, ANKIB1, ZKSCAN8,
TIFA, LTN1, ARL8B, BAZ1A, COX6A1P2, PALS1, ZNF281, FERMT2, GPD2, URB2, SOCS4, AGFG1, TRIM37, DIS3, AFTPH, SURF4, C15orf62, PRNP, B3GNT5, RNF19B, NR1D2, LPIN2, M6PR, ILRUN, TMEM183A,
PPP1R12A, USP24, ZNRF2, SET, TNPO1, PIGK, RP4-814D15.1, PHF8, MED1, MDFIC, CBL, SCYL2, EFL1, EIF2A, KCTD7, ZHX2, FHIP1A, AC011290.5, HNRNPA1P29, KPNA4, MAP3K7, SENP1, MAGT1, ULBP3, ZNF787,
RIMBP3C, ADAM17, RP11-680G24.4, MAPRE1, KLHL25, UBTD2, SAMD4A, E2F3, UBA2, HNRNPK, NOP9, FAM199X, TRMT61A, RBM15, ZNF441, HNRNPA1P68, NRIP1, ZBTB9, ZFP28, TMPRSS15, SLC4A7, KLHL26, TNC, TCF20, NEMP1,
MID1, HNRNPA1P49, ZNF627, SLAIN2, SRP54, AFG2B, BRAF, DPY19L1, CLIC4, USP36, GMEB2, YES1, RAB8B, RP11-192M23.1, NPAT, RP11-272L13.4, PI4K2A, VPS18, MFSD2A, FAT1, LYST, FBXO32, ARRDC3, HBP1, KLHDC10,
DERL1, RP11-75A9.3, CTNNB1, MOB1A, ZNF217, CD70, SNX18P10, RP11-601H16.1, TMED5, HEXB, SP4, CHIC1, ZBTB10, ZNF670, RP11-529H22.1, PPP4R1, MAK16, FHIP2A, MAGEC2, ZBTB34, ACSL4, ZNF649, PPTC7, TMEM248, FTH1P15,
ENTPD7, MEX3D, DHX8, EPHA5, NONO, CSGALNACT2, TMPPE, NOC2L, SYS1, H2BP1, RPN1, SKIL, MTND5P26, MCM7, PCDH7, UBQLN1, MYSM1, MKX, RAD17P2, VMA21, CTC-471F3.5, KLHL11, ANO3, CTBP2P8, RP11-235P11.1,
PANK3, CDC42, EDIL3, GPRIN1, ZSWIM4, VENTXP3, GPR3, NUP153, POLA1, ADGRL4, DMRTA1, POLR2M, XPR1, SMCHD1, PDP1, FZD6, SDC4, ANKRD17, HEATR1, CSAG2, ABHD17C, ZNF730, PHB1P12, PAQR3, SRPK2

Transcription factor: ZBTB33 (zinc finger and BTB domain containing 33)
